Organism: Homo sapiens
Source: Harmonizome dataset InterPro Predicted Protein Domain Annotations
Set type: protein domain
Association: protein-protein domain associations by sequence similarity to domain signatures
Measurement: association by computational motif search

Genes (11):
- DIAPH3 (diaphanous related formin 3)
- FHOD1 (formin homology 2 domain containing 1)
- DIAPH2 (diaphanous related formin 2)
- DAAM1 (dishevelled associated activator of morphogenesis 1)
- FMNL1 (formin like 1)
- FMNL3 (formin like 3)
- INF2 (inverted formin 2)
- FHOD3 (formin homology 2 domain containing 3)
- DAAM2 (dishevelled associated activator of morphogenesis 2)
- FMNL2 (formin like 2)
- DIAPH1 (diaphanous related formin 1)

Gene list: Formin, GTPase-binding and FH3 domain
Link: https://www.ebi.ac.uk/interpro/entry/IPR014768
